SMC6
Homo sapiens, miEAA, miRTarBase mature

microRNAs (2):
- hsa-miR-222-3p
- hsa-miR-125b-5p
